response to thyroid hormone
Mus musculus, Gene Ontology annotations

A change in state or activity of a cell or an organism (in terms of movement, secretion, enzyme production, gene expression, etc.) as a result of a thyroid hormone stimulus.

Identifier: GO:0097066
Synonyms: response to thyroid hormone stimulus
Parent terms: is a response to hormone
Child terms with annotated genes: cellular response to thyroid hormone stimulus (13); response to thyroxine (6)
Aspect: biological process
Evidence codes: IEA electronic annotation; IMP mutant phenotype; ISO sequence orthology

Genes annotated directly (5):
- F7 (coagulation factor VII): involved in, IEA
- Gba1 (glucosylceramidase beta 1): involved in, ISO; IEA
- Hes1 (hes family bHLH transcription factor 1): involved in, IEA
- Hpn (hepsin): involved in, IMP PMID:20683358
- Slc26a5 (solute carrier family 26, member 5): involved in, IEA

Further genes annotated to more specific terms (16):
Brd8, Crls1, Ctsb, Ctsh, Ctss, Gclc, Gclm, Gh, Ghsr, Hspa9, Inhbb, Med1, Ppargc1a, Rdx, Thrb, Tomm70a
